Organism: Homo sapiens
Source: GTRD 20.06 (part 4 of 4)
Method: at least one ChIP-seq meta-cluster of the factor in the promoter, -1000 to +100 bp from the transcription start site

Bound genes, continued:
TMPPE, MBNL3, LMO4, RBMS1, AC092687.2, PSMA2, ENSG00000231808, DEPDC7, SDC4, ENSG00000226819, CPLANE2, AL353771.1, STAU1, ATP6AP1-DT, SUZ12, CNTNAP2, VAMP3, TEX14, TNC, DMC1, VCL, AC111170.1, KCTD9, PARVG, LINC02983,
CDX2, RAMP2, ENSG00000278077, IFFO2, PDGFRA, AMIGO1, EPHX4, SRSF10, NFATC3, SYT11, BISPR, AC020922.4, TOP3A, DAZAP1, FAF1, ASNS, AC128709.1, SAMD10, C6orf62, AC103987.2, EIF4A2, PLCG1, TRUB1, PALS2, GFI1,
AC008608.2, CHD7, AC136475.5, ZC3H4, ADGRE1, TRIM39, ATP2C1, PRUNE2, ANKLE2, HS6ST1, KRT18P12, TRPM7, ENSG00000272476, ENSG00000249085, MIR3153, ANKRD17, DDX3X, ENSG00000239911, ZNF432, SPIB, FGD5-AS1, RAB27A, ANLN, HOXA7, GAS6-DT,
AP2A2, IKZF1, MRPL11, ALDH1L2, PPP6R2, EOLA1-DT, FOXN3, DAGLB, MTFR1L, AKT3, FOXJ3, RGS10, GLI1, LINC02609, C21orf91, AC068025.1, ENSG00000240790, SAMTOR, TMEM266, CSTF2, WDPCP, TMEM80, AL359636.1, ZNF23, UCK1,
FDXR, HRH3, STUB1-DT, GSDME, TUBA1B, PCDH1, ENSG00000279663, AC009403.2, ANKRD36, LINC01483, NUFIP2, ENSG00000215105, PHF2, RNU2-17P, HNRNPDL, ZNF783, NDRG4, KCNIP2, LINC01972, IGLVV-66, ENSG00000280331, CECR2, AC020551.1, USPL1, CSNK1D,
RBM39, RMDN2, LGR6, ENSG00000234076, ENSG00000275908, CNIH2, MIER2, LY6K, PHOSPHO2, CLC, AL023806.1, GC, AL136361.1, PIP4P1, LDHA, MTMR12, ENSG00000231770, LINC00254, NPTN, LINC02846, MT-TS2, SYS1, LRRC59, ENSG00000273472, NEURL1B,
PITX3, AKAP2, CNDP2, MAP3K3, PUS1, TEX30, SMAD3-AS1, VPS37D, MMACHC, PHACTR3, SPCS3-AS1, ENSG00000064489, BLM, NCAPH2, EBF1, LINC00662, CCND1, AC068389.2, SLC25A5-AS1, GOLGA7B, AP006621.1, ENSG00000280440, FCRL1, ARID3A, MYO1E,
RAP1B, GJB7, USP27X, CXADR, AC016738.1, CPPED1, MZT2B, KCNK5, ALG3, TMT1B, CREG2, ABHD11, AL031432.3, KLHL26, POLR3E, PEAK1, CMTM3, PTK7, PDE4DIP, AC016877.3, NAV3, ERP29, DUSP18, SLC67A2, CWC27,
LMNB1-DT, TRPC3, ZSCAN32, LSM3, HLA-E, PTGS2, ENSG00000279498, PNRC2, FBL, SSH1, PLEKHO1, RASSF8-AS1, PRICKLE3, TLCD4, P2RY2, AC092431.1, NLRC3, ENSG00000281760, ACBD5, ENSG00000225370, LNCARSR, SYK, STIMATE, LOC117779438, WDR6,
BLVRA, PSTK, CPNE3, SNX30, SMARCA2, FBXO7, ZNF668, SHPRH, ENSG00000260093, CLIC4, L3HYPDH, FERMT2, P2RY12, AC116036.2, TNFRSF10A, AC083843.2, CANX, IFRD1, KLHL28, OGT, ACSS2, TMEM242, NAB2, CIC, KCNT1,
MRPL14, MEF2C-AS2, OARD1, OR4D10, GAREM2, TOGARAM1, CCDC62, LYPLA1, LINC00574, KCNK10, GOT1, BMS1P1, CSRP1-AS1, LINC01506, ENSG00000268784, MASP1, AL354892.1, ZFR, ENSG00000253618, ENSG00000235115, LOC124904890, CIBAR1-DT, R3HDM2-DT, ENSG00000239899, ATG4D,
MRPL55, AP001437.1, DNAJB5-DT, MGAM2, AC079322.1, AKT1S1, MCF2L2, CFLAR-AS1, NBPF1, PTPN7, AC138207.4, TMEM41A, ST6GALNAC4, FAM76B, MTMR2, AC104389.5, ENSG00000236711, ACTR3C, IARS1, CDC14A, ENSG00000283155, AC008897.2, BCOR, LCORL, SYNGAP1,
AP001107.3, SHH, STARD3, CUL9, ATP2B1, CCDC88C-DT, FUCA1, ABHD3, LINC02851, CDKN1A, ENSG00000276784, ADRA2C, PCID2, DLL1, AC005972.3, GTF2H2C, ZNF175, CCSAP, TM6SF1, PGP, MPHOSPH10, REPS1, SBNO1-AS1, ACTG1, KCNIP1-AS1,
AC126755.3, AC134043.2, SLC2A6, ODAD4, TNFRSF10B-AS1, OVOL1-AS1, CD226, COX7A2L, PRKAB1-AS1, RNF123, RADX, MIR6509, LPAR5, MAPKAPK2, ARHGEF9, CGN, ENSG00000273433, ERG, ENSG00000252011, ENSG00000250634, VDAC1, SELENOM, SLC30A4, ATG16L2, ZBTB5,
MEIS2, RAB33B-AS1, NENF, PKN3, NOXA1, PDHA1, ZDHHC13, EPRS1, YTHDC1, HNRNPUL1, ZNF217, ENSG00000268643, SMURF2, LINC-PINT, BTG2, AC022784.6, TAF6L, NOSIP, NREP, KLHL5, CHD1L, CSF2RB, PLA2G4D, RBL2, RNU6-431P,
ENSG00000257878, MAP2K3, ETV5, RAB39A, LINC01436, SERTAD2, ASPHD1, GLUD1P2, PDCD2P1, RELB, YIF1B, KCNK6, RNF41, ENSG00000280155, PSMD5, FIGNL1, ENOPH1, TMEM87A, NDUFAB1, ENSG00000279520, RNU6-1, SMARCAD1, ARSG, AC091045.1, AXL,
ENSG00000279369, ACE, MXD4, PAPOLG, IKZF3, ITGA7, GPN3, AC005342.1, ENSG00000273341, EPDR1, ENSG00000233825, PPM1A, PROCA1, INPP1, KDM7A, FLOT2, SPTA1, CELF5, MAML2, SPTBN5, ENSG00000279901, AC122688.2, LOC102467226, DCAF6, AGXT,
PTGES2-DT, BTN2A2, RBPMS, OGDHL, DNAH1, Z93930.3, ARHGAP1, KAT14, NTNG1, ZNF688, TRPC1, FAM81A, SPG21, NRXN1, PRPF40B, ENSG00000235424, AL512598.1, CCDC88B, GRK3, ENSG00000235813, ATXN2, AC024267.6, DDX11-AS1, FCGR1A, RRAGC-DT,
PGM2, PARAIL, ENSG00000260213, ST3GAL6, LHPP, GORASP1, AQR, ZNF670, RNASEL, POLR2G, SUGCT, ENSG00000233018, ARHGEF6, DCLRE1C, ENSG00000235369, CXCL2, SYNJ2, TMUB2, TMEM120B, ENSG00000237126, IAH1, INTS2, HS3ST2, NPHP3-AS1, CCL27,
PFKFB4, ZCCHC17, CFB, HSPBP1, MIR4470, HTR5A, ENSG00000258777, NXN, SLC45A1, TRAPPC10, PACRG, ENSG00000233723, POLR3K, GMPS, CASP7, MIR5002, SIRPG-AS1, MIR3185, IL12B, E2F2, KIAA1549, LINC00607, ACER3, SERINC1, ENSG00000258982,
CSGALNACT1, ADGRL3, TYW1, TNFAIP6, CCNC, SLC25A28, GNL1, NENFP3, HDAC11, ENSG00000223398, WDR45, SARS2, EP400P1, AC245884.10, LOC124905170, AF129408.1, DHRS13, VGF, SGSM1, HIVEP2, KCNJ2, RPL22P19, LINC03062, ENSG00000246263, ATP6V1B1-AS1,
LGALS8-AS1, AC021242.3, COA3, ENSG00000272525, ENSG00000258790, CASK, FILIP1L, NFIC, STMN3, AC008763.1, AAGAB, MDP1, APP, ANKRD22, EZR-AS1, POP7, ITSN2, AC245052.1, PUSL1, TBC1D10B, AC007785.1, DCUN1D1, TRIM52, KCNG1, ENSG00000156273,
AJ009632.2, UQCR11, SULF2, AP005273.1, ST20-MTHFS, PIK3R2, PROS1, DNMT3A, FAM78B, AHNAK2, DPM1, HACD2, CPSF3, B4GALT4, TEX50, ENSG00000250644, SNRK, APC2, RPS7P1, SETD2, ARHGDIB, TRIM28, PDF, H3P11, BX284668.6,
SEZ6L2, EHHADH, AC008738.5, SNX17, LDHD, HAUS5-DT, TET3, MTHFD2L, SMIM2-AS1, PRKAG1, STT3A-AS1, ENSG00000227195, ST8SIA6, ARRDC2, ARID1A, LOC124901508, NANS, SPRY4, ATP7B, ADCY3, ENSG00000133961, DYNLT2, ATP6V1G1, TMEM198, SPIRE2,
PARD6G, PRPF18, ACOX1, SSBP2, RASSF2, ENSG00000244265, FBXO4, POU2F2, ENSG00000233058, TMEM116, RHBDF2, MIR153-1, NAIF1, ENSG00000271418, ENSG00000267146, AC242426.3, TMEM120A, MSC-AS1, ATG101, ENSG00000265451, TIMM22, ENSG00000260669, HCG27, PLEKHA7, CMPK1,
RFX2, RANBP10, RPL26L1, TSPAN4, PRPF4, PGRMC2, CEP164, EXOC2, ZNF689, CDCP2, SCMH1-DT, LINC02898, TLCD3B, ENSG00000279692, ZUP1, ENSG00000262692, AC002368.1, RPS6KB1, APRT, PKLR, THBS4, AL162311.3, SACM1L, LYRM4, DOP1A,
MAPK8, UHMK1, MKNK1, LINC00632, FAF2, TOLLIP, AC009133.2, ENSG00000263963, DCTN4, ARLNC1, RN7SL657P, ENSG00000260992, OPN3, TAF1B, PABPC1, HSPBAP1, ANKRD42, HIVEP1, ENSG00000255533, AC131238.1, LINC00863, DNTTIP1, ZNF234, TSC22D4, BCAT2,
ACSL5, SLC9A5, FAM107B, CPSF4L, SNX21, ELF2, SLCO4C1, HMOX2, ACVR1, BECN1, AC015871.4, TRGV5P, LRRC56, ENSG00000234927, KCNH6, ANKUB1, IGSF10, CERS6, DDX6, DNAJA3, MIF, ADGRE2, DNAH2, ZNF277, DPEP2,
MYOF, AL355482.1, MAPK11, HP1BP3, BRWD1, SPINDOC, LOC105375924, LOC101926956, AC110058.1, UBN2, ZNF664, WDR83, TMEM161A, TSEN54, FAM219A, ENSG00000243766, CCNQ, RPS20P28, DCAF5, MRTFB, TMEM53, HNRNPA0, ENSG00000223847, BCL9L, HES4,
PABPC1L, S100A11, ACO1, CEP104, FBXO2, SRC, LIX1, KCTD6, RRM2B, KCNH2, CDADC1, CCDC149, SMIM35, ST8SIA1, ME1, ENSG00000271333, COMMD4, MISFA, TRG-AS1, SURF4, C17orf67, ENSG00000248925, SMAD5, SERPINB6, NEURL1,
HVCN1, SSC4D, KIFC2, GPR146, METTL26, RHPN1, ENSG00000259843, GPR183, ROM1, AP001267.2, LINC01353, NDUFS7, ENSG00000227706, ANKS6, TSEN34, ZNF24, PRODHLP, YES1, TRAF3IP3, EDF1, GRIK4, ENSG00000260565, LINC01600, RBM17, SSR3,
LINC01888, LINC00881, RPS13, IL5, SLC39A8, RCBTB1, RNU6-1110P, ELAVL4, AC053503.5, CAPG, AC104695.4, ENSG00000225138, SNORA78, EZR, ENSG00000226239, TREX2, ENSG00000267487, ENSG00000244513, LINC00184, HAUS5, RNASE8, ZNF593, ENSG00000262481, AC138123.1, SYNPO2,
AC078909.1, AL391262.1, LLGL2, CXCL3, RUMY1, ABTB3, ENSG00000271938, KCTD14, FLJ33534, NUP88, SLC9D1, DDRGK1, AL645608.1, FCGR2A, ATOSA, SNORD14B, ENSG00000235988, HERC3, ZBED1, FAM220A, SIRT2, MBL1P, NR3C1, APPL1, NOL12,
KATNIP, PDHX, PHF23, ENSG00000103472, RALGAPA2, MIR6821, NEK7, C19orf38, ICAM4-AS1, CBFB, ENSG00000254483, DYNC1LI1, ERCC6L2, FBN3, NKIRAS1, ZNF318, EHD1, ENSG00000254621, KCNQ1, AL139246.4, DHTKD1, SRGAP2, ATF5, ENSG00000267618, MROH6,
PPL, PSMD1, S1PR1, CHEK2, ENSG00000237797, ENSG00000281571, TMA7B, ARHGAP25, DIAPH1, ITGA5, ENSG00000260338, RAB9A, KIFAP3, AMIGO2, ENSG00000259577, MIR3189, CLCN7, RUNDC1, ENSG00000280211, LOC101928389, BCL7C, ENSG00000280852, EEF1B2, AMZ2, DISP3,
USP40, THUMPD3-AS1, LRRC8C, FLJ46284, SOCS2, METTL15, BAIAP2, PFKP, TZMP1, B4GAT1-DT, WBP4, WDFY4, LIMD1, COXFA4, ENSG00000244301, ENSG00000270024, AP2S1, P4HB, UBE2E1, SEPTIN3, SH3TC1, ENSG00000279840, PELO, RPL7P23, FAM76A,
MPG, FUT7, AC005383.1, CIMAP3, ENSG00000235021, C1R, LMBR1, ENSG00000202360, FGD2, ARSD, NDEL1, LAMTOR5-AS1, LACC1, SNORD15A, ENSG00000283485, AL022328.3, TJP3, APBA3, ENSG00000267518, CEP250, RMDN1, GRAMD1B, ENSG00000238123, MYCL, DLX4,
FPGS, GABARAPL1, AC009570.1, AL138831.1, AC092067.1, NACC2, AC004895.1, ACTRT3, MIR6853, AC004825.2, GDF5, RCN1, ENSG00000259235, H3C13, XPOT, ETFRF1, NSUN2, DHRS2, ASH2L, TAFA4, MIR505, ENSG00000271949, AC012615.1, HERC2P2, ACSF2,
DNAI7, AP3M2, ITPRIP, KLF2-DT, TMCC1-DT, ARSA, ETS2, HSD17B6, USP2, SMARCA4, HADHB, ZNF433-AS1, AC068831.6, AC023389.1, TALDO1, EHD2, GTF2E2, EIF4E3, VIPR2, HAS3, TSPAN10, HSPB1, ARFIP1, SUMF2, CAMSAP2,
GAL3ST4, SMG6, FZD2, ROCK1, DROSHA, ARHGAP45, ENSG00000238132, DENND1C, LOC100420066, DAPP1, TFEB, ATP2B3, ABHD4, OAS3, CHI3L1, TLCD5, MYO19, RAB15, ENSG00000198948, ABHD10, MROH1, MLLT10P2, RBBP5, MANEAL, LOC105375992,
ENSG00000255104, SHISA5, TEN1, ENSG00000277524, NPRL3, CBLN2, VPS26C, CIBAR1, ENSG00000233396, CARD19, AL020994.1, STUB1, SNX12, PSMC2, MT1X, TFDP1, RPH3AL, SNORD93, TEF, IGFBP4, AC007686.3, SLC23A1, HRK, ENSG00000267174, PANK2,
AC069503.3, SLCO3A1, C4orf17, RICTOR, DTX4, HEMK2, TMEM50A, SYNGR1, PTK2, KDM4C, ZNF3, SCN4B, CAV1, PROX1-AS1, CORO1C, BANP, IL18R1, MT1E, COX5B, GNAO1, ENSG00000140650, MRPS12, SPATA41, RBBP6, AC135050.5,
RHPN1-AS1, SYCE3, MDH2, SLC25A37, CDC42SE2, GTF2H3, SATB2-AS1, CCDC126, PROC, ENSG00000229715, KIFBP, IGSF8, FBXO38, PACS2, MISP3, DTYMK, LOC100130612, GHRL, SENCR, ERAP2, CSMD3, ENSG00000276302, CCDC112, ZNF692, STX16-NPEPL1,
SEMA4D, ENSG00000239523, ENSG00000231916, IBA57-DT, AMDHD1, ELOVL2, UPF1, VTRNA1-2, AP004609.3, ENSG00000263293, LINC02517, RNU2-6P, NPBWR2, AC090772.1, NRIP1, TMEM181, ENO1P3, LOC107986837, ENSG00000237835, NME2, TMEM38A, LTAP1, VWC2L, FAM13A, COX16,
MINK1, MIR4500HG, FOSL2, ECI2-DT, AC243547.2, PHF8, LINC01547, RNF10, C1QL4, BMP8A, OAS2, PEX39, TENT5A, AL118558.3, POMGNT2, AC015712.1, NAT10, PGM1, DAXX, PLEKHG2, ENSG00000240667, GTF3C2-AS2, MYL12-AS1, LINC02274, SRCIN1,
RALGPS1, OLR1, CDK11A, ZNF75D, Vault-3, ENSG00000279584, S100A8, TCEANC, TRPC2, STAT5A, AC024909.1, LRRCC1, SP3, NHSL1, NIFK-AS1, F3, BIRC6, PRPF6, ZNF536, GAS2L1, IKBKG, ENSG00000234784, MIA2-AS1, ENSG00000268186, MIR4435-2,
ENSG00000224311, TSTD3, SRA1, ENSG00000256951, MAK16, LILRB4, LOC101927588, RGMB, ARHGEF12, CCDC107, ZNF143-AS1, ENSG00000126861, HNRNPU, ENSG00000282682, AL117335.1, SNAP25-AS1, HOXA10-AS, AK6, RPS29, SIGLEC17P, CDKN3, RRS1, ENSG00000256030, JCAD, KLHL20,
EIF2S3, AC093424.1, PDSS2, TRAV40, ENSG00000253981, SYNPO, ADARB1, CRLF3, ATG4B, NSD2, SLC19A1, AC006111.1, RBMX, PPP2R5A, MIR4487, AC067750.1, ZBTB44-DT, NGLY1, JSRP1, ANKHD1, TREM1, TLE4, PAX6, ENSG00000250299, PPP2R2A,
PLEKHO2, ELAC2, HDAC5, KALRN, AC022509.4, SLC39A3, KLRG1, ATAD2, SATB1, MDGA1, H1-5, SNTG1, IFIT2, CC2D1A, ARHGEF17, NABP2, VPS41, ATXN7, SGPP1, MIR15B, AL138895.1, LOC105374171, RPAP2, CLTC, COL6A4P1,
RMC1, CABP1-DT, GGNBP2, AP002433.1, ORAI1, ENSG00000283138, RMI1, ENTREP3, ICE1, TIGD6, PDE5A, PGBD5, KIF3A, NEMF, ZNF385A, SFTA2, GRPEL1, LOC105376060, ONECUT2, IFNA14, NYAP2, FKBP4, PIKFYVE, PHTF2, ISG20L2,
DAP-DT, HOXA13, PDE2A, SH3BP5L, BCKDHA, PRR15, CDC25C, DSCC1, ENSG00000276229, VTRNA2-1, FBXO32, DNAJC4, SLC27A2, CENPB, AC008667.3, HMGB1, TLCD4-RWDD3, RPL29, CIDECP1, SLC71A3P, TULP4, ZYX, GBP2, MAN1B1, GRAMD1C,
DDX50, PDE4D-AS1, PXT1, KLHDC10, HEY2-AS1, DRC3, FCGR1BP, OGFOD3, LOC124900217, ENSG00000261575, ENSG00000215864, SF3B4, NDUFA10, AL161729.2, ENSG00000245112, EHBP1, MMP26, ENSG00000258101, LRRC8B, FAT1, AC245884.8, TELO2, LOC105378933, HGD, GNPDA1,
PHKA1, KLF4, ENSG00000280187, IGLV3-19, WNT10A, PPTC7, EGLN3, RNU7-27P, GCA, BBS10, DMAC2L, RGS1, BRME1, ZMYM2, AHRR, AC116021.1, MANSC1, ANKZF1, TM9SF1, CDKL3, OLFM2, TACR2, SPMIP4, TUBB, CMC4,
EML2, F8, SNORA16A, ITGB1BP1, MCOLN3, LRRC71, TCEA2, SPON2, CHSY3, LINC01143, MARCHF9, MSL2, ATP8B2, YY1, LINC02777, PUM1, MIR142HG, IRF9, MON2, DYRK2, ODR4, BNIP3, LILRA1, LOC100128362, RIPK1,
STXBP4, SAR1B, STARD6, CHILL1, CD163, GAS1RR, STX18-AS1, RASD1, KLHL35, AKR1C2, SENP3, PLCXD1, ACKR2, ENSG00000259953, PLK3, SCAMP1-AS1, SH2B2, ARPP21, LINC02733, PRAME-AS, ABTB1, BLOC1S2, ALOX12B, FYN, PRORP,
RN7SL698P, ENSG00000233430, ENSG00000229401, ENSG00000258186, ERCC1, CLIC1, SNORD3J, HNF4A-AS1, AC239799.1, RASGRP1, LSG1, ENSG00000105793, LCLAT1, TTC4, FCF1P3, SORBS3, ANKRD17-DT, MIR223HG, RCE1, NSUN5, HCFC2, TMEM192, ZFPM1, CATSPER2P1, AC067817.1,
LETM1, SNAP47, POLR3C, LOC124900339, LAIR1, STOX1, RPL31P43, ENSG00000124224, TBKBP1, PPP1CA, KLHL22, PDP2, ENSG00000231210, ENSG00000256407, NSMCE2, BZW2, CUX1, PGGT1B, FAM222B, PRMT5, CDK2AP1, PDXP-DT, COMT, FZR1, ZNF691,
ZBTB42, RASL11A, IKBKB-DT, INTS6L, EXOG, FCHO1, TATDN2, ENSG00000259685, DENND2D, SH3KBP1, ERC1, PODXL, LRRC8A, FARP2, CASP6, PLEKHG5, PLXDC2, HOXA1, LNP1, ENSG00000274922, CNEP1R1, HDLBP, ACACA, TTC9-DT, LRRC25,
GRB10, TBXAS1, RDH12, ENSG00000271040, HM13, TAF10, VIPR1, RAB37, C3, Z98752.4, MTND5P28, GLE1, MFSD6, CCDC163, MAPK7, TFAP4, AC069185.1, SRP54, DIPK2A, RNU1-155P, ADISSP, CACNB3, NR2F1, FZD4-DT, NUTM2A-AS1,
ARL16, KLF15, HIF1AN, TRIM4, SAT1, RSPH14, NT5C2, PTPN12, SRD5A3-AS1, EEF1AKMT2, MATK, ITGB1, PSMA3, PPP1R7, MON1B, SPATC1, AC010632.1, KCNE3, ZFYVE26, RPL34P23, TCTN1, WIZ, ANTXR1, PML, ZNF691-DT,
ANKRD18B, MEX3A, RABGAP1, SEZ6L, FKBP9, C8G, LOC105370921, LYZ, MACF1, RRP9, SLC13A4, SH3BP2, SLC39A11, NRGN, ZNF280B, ENSG00000260018, NME1-NME2, BCL2L1, SLC25A51, FGFR1, ENSG00000228938, KCNC3, RPL4P6, MARCHF10, PPP4R1,
UNC93B1, ENSG00000232947, AP001972.4, TMEM147-AS1, FGGY, ELAPOR2, SBNO2, RPS6KA1, PTRHD1, SPRED2, OCSTAMP, UBR7, KIAA1586, IP6K1, AL157888.1, KANSL1, MAZ, TNFSF14, SF3A2, CNIH3-AS2, TPRG1, CCDC3, PPP3CA, NRM, ENSG00000246323,
ITGAV, H2AC8, CSAD, ACTR3, FLVCR1, ABLIM2, RAET1G, CDK5, CORO2A, SV2B, ZNF639, COXFA4L3, UBTF, AC104564.2, ING1, DPH2, NLRP4, ORAI2, PCDH11Y, USP12, IFNB1, SEZ6, ABITRAM, JTB, AC242426.2,
DDX19A-DT, AC244453.2, PDYN-AS1, MIR132, RNA5SP390, ZNF775, NAPG, SRSF7, COL19A1, CRTC2, DDX39B, DUS2, MTMR7, PTGES3, RNMT, SDS, PYM1, ATP6V1B2, ATP5PF, TMEM177, PLEKHF2, ZNF511-PRAP1, NDUFB4, TNFAIP3, MAST2,
DLX3, ATP5IF1, GPR65, MDH1, ANAPC5, ECI2, RXRA, USP37, MYOZ1, CDC37, PHF19, PLA2G4C, TXNDC11, CD8A, HOXA10-HOXA9, MARCHF1, ICAM1, NDRG1, CDH22, ESRP2, ERI1, DHCR7-DT, CASP3, ENSG00000196826, ZMAT3,
MYO9A, QPCT, TRAV8-2, TUBGCP3, TRAV3, MINDY1, IL13RA1, SEPTIN7-DT, CREBZF, ENSG00000259215, ATP6V1C1, SHOX2, STMP1, CPT1B, ENSG00000239445, ZNF75A, GLRX5, EBF4, AL157813.1, ENSG00000256966, NUTF2, DUBR, ENSG00000275468, METAP1D, RUSC1-AS1,
CCN5, ENSG00000225914, GLUD1P3, AC005307.1, BAG5, ZNF594-DT, SMARCC2, EEA1, GSTM4, OLFML2A, MRNIP-DT, ZNF398, ZC3H7B, ZNF84-DT, PICK1, FBLL1, MYH10, VKORC1, AL513314.1, AL662844.4, RBIS, THADA, RHEX, CT75, COMMD1,
CAPS2, AARS2, CPXM1, RASSF7, AC022098.2, SLC35B2, SLC39A10, CCDC159, ARHGAP22, ITGB7, CD300A, ATP6AP1, RND1, RELA, VNN3P, STYXL1, ENSG00000259363, ACTR1B, ENSG00000266202, SLC43A1, PCNX1, C12orf75, TK2, TPP1, MIR3936HG,
TXLNB, LUADT1, FFAR4, TENT4A, EML3, LRP3, AL121985.1, ZNF419, PDZD7, RNA5SP155, ENSG00000236643, AC005920.1, ENSG00000266036, TMEM144, ARHGDIA, IBA57, LINC01003, RASSF5, RAB35-AS1, LINC01494, ADGRE3, MOCS3, ENSG00000245059, LSM1, HIPK2,
NSD3, ENSG00000226853, MBD1, TRAPPC9, GLIPR1L1, HYMAI, C19orf47, THOC5, TRIM31, PPP3CC, RABL2A, ILF2, ZNF767P, FGF5, ENSG00000259115, HSPA9, CEP85, ENSG00000272869, RAB42, AGAP2, RPL5, PCDHB3, SMIM13, CITED1, DENND2B,
AGAP3, FGR, NFYB, CYTIP, TPST2, ENSG00000282836, FGL2, MIR4482, CYP2T1P, C3orf86P, PAQR4, DENND1B, RSU1, PPOX, STAT1, ZNF276, LBX2-AS1, ENSG00000230185, ENSG00000273129, AL355001.2, LOC101928893, AL050403.2, MXRA7, SH3PXD2A, AC233280.1,
LNX2, ZSCAN16, HELZ, ENSG00000273537, TBC1D4, PPP1R1C, CCNT2, SMURF1, CAMK2D, SNRPD3, RCSD1, CHST12, ANKRD10, AC022182.1, GNS, NORAD, PIN4, ENSG00000232725, INTS6L-AS1, FAM86DP, BRD2, CFDP1, RNFT2, ACOX3, ENSG00000248993,
ENSG00000267986, BARHL1, BICD1, YWHAH, SLC2A5, FAAP100, SNHG4, DNAH14, ANKRD13D, CASTOR1, EIF3H, IDH1, SPATA1, SEPHS1P6, HIPK3, MTDH, USP39, ENSG00000272192, POR, EFHD2, CC2D2B, ZNF451, RN7SL525P, XYLT1, PRPSAP1,
GAK, PASK, RAB24, SPATA7, KDSR, SPOCK1, LINC00937, CPSF7, HSP90B1, CYSLTR1, LRIG2-DT, AP003068.1, NIPSNAP2, RNF44, AP1M1, LRRC14, PRRG2, AFG2B, CELF1, PRKCD, PIP4P2, TSPAN14, ST3GAL5, PPP1R15A, ENSG00000170919,
NFKBIE, ENSG00000259943, TINF2, TAB2, ENSG00000280129, C8orf82, AL731577.2, GS1-24F4.2, ENDOD1, ARHGEF25, FAM131A, ZNF25-DT, SERINC5, CDC123, BLOC1S3, AC011445.2, H3P3, TSPAN9, AC010271.2, LYPLAL1, PAWRP1, AC008406.2, ACOT8, RNU6-947P, TAX1BP1-AS1,
ANP32E, ENSG00000228917, CDKN2C, AHSA2P, CD33, CLMP, STAR, THOC1, LINC02236, MIDEAS, ENSG00000243280, SPPL3, ENSG00000179038, AL162385.2, RIPOR2, AMMECR1L, AC116351.2, CCL3, CLASP2, ELAC1, TMEM60, ENSG00000254699, KCNIP3, FCAMR, SIAE,
USHBP1, SEPTIN2, ALKBH3, ITGA9, SNX2, ZNF703, GRHL1, ENSG00000279672, SEC23A, GSTA4, MED26, CCDC77, ZNF212, PRAME, AC027031.2, TRPM4, DIPK1A, ETNK1, MRNIP, SARAF, LOC105370792, ENSG00000271443, BIN1, CCDC137P1, DGKH,
WSCD2, GTF3A, SULT6B1, CDC42EP2, STKLD1, AC211476.2, TUBB6, FBXO9, DPH5-DT, MYO5A, ENSG00000172014, SLC24A2, SEMA3A, AGFG1, AC103952.1, MT-TL1, PITPNC1, CLUL1, CCL5, ZFAND4, LOC100507250, AC002310.2, ENSG00000231188, TREM2, ARHGEF19,
TRIM65, CFAP20DC-AS1, DEF8, NECAB3, HTR7P1, ACTR2, WAPL-DT, SPEG, ENSG00000253669, PLOD3, TRIP11, MRPS34, FAM168A, PPP1R35, ABCA2, NRG2, NLE1, ZNF670-ZNF695, LINC02615, BRSK1, BCL3, INHBE, NUTM2B-AS1, SMG1P3, RTL9,
FAM111A-DT, CXCR2, NDUFS1, ZFHX2, APH1B, OAZ2, ENSG00000265888, RITA1, SESN1, MIR4696, CTSS, FAM24B, ORC6, PSMG2, PLEKHA6, SRI, EBAG9, ZBTB45, MCM8-AS1, SPRY1, PRSS27, ENSG00000269514, DHCR7, WDR91, IRS2,
UNC79, NAMPT-AS1, ELOVL5, GUSBP2, SAP30-DT, AC243829.1, ABAT, PPP1R13B-DT, UEVLD, ACTB, ENSG00000239828, SOWAHD, EXD3, POLR2K, CDYL, IGKV2-30, NR2F2, LOC101927413, LNCATV, BCKDK, INSIG1-DT, TMEM243, ENSG00000260404, GTF3C4, CBX3,
ENSG00000258224, GNAQ, ENSG00000273571, RBM47, GPC3, DSC2, GIMAP5, CLDN14-AS1, NFE2L1-DT, ENSG00000259372, CDHR3, CYP11A1, NARS1, ABCC5, SPSB3, FBXL19-AS1, LINC01431, HTRA1, KRT8, SMIM10L2B, PARP2, AL136090.1, ERLEC1, TCF7, WDR74,
ASGR1, COL9A2, DNAJB4, AL512380.2, DSTYK, ENSG00000250519, SLC1A5, SMG8, CCT6B, ENSG00000225642, PLEKHG1, MICALL1, UQCRH, CTSH, PEX11B, NRXN3, GTF2A1-AS1, LIMA1, DPY19L2P3, LINC02987, SLC33A2, NFE2, OTULIN, SEC14L1, NPC2,
ANKRD36B, PROCR, CHN1, WHSC1L2P, ERO1A, RPL37A-DT, AC048341.2, AL109976.1, FARP1, GVQW3, POFUT3, ENSG00000178882, NUSAP1, ACTN3, BMI1, C17orf113, RXFP4, GPR157, ENSG00000263917, SCARB1, TKTL1, LINC01132, ENSG00000269954, LINC01089, RB1,
HNRNPH1, AL358472.4, TNNI2, ABCB10, CGRRF1, PPP2R3B, DOC2A, CASP5, COMTD1, POLR1B, ENSG00000243501, PRTN3, NR1I2, BRAP, TGFBI, MEIOB, IPCEF1, TOX-DT, ENSG00000241721, CD276, PCDH7, GALNT1, BAZ1A-AS1, AC097639.1, EHMT1,
ENSG00000267228, EIF3J, RASGRF1, S100A12, CEMIP2, C22orf42, SRP9, TOX, ENSG00000271536, PORCN, MIOS, PIGBOS1, ATP5MC2, NADK2, ACADS, LHX3, NQO2, RHBDF1, AC092652.2, STAT4-AS1, ENSG00000178734, ANKRD11, ADSS1, ICAM3, CYRIA,
LTBR, OBSL1, NME1, RALY, MAPKAPK5-AS1, LINC01303, AC020743.3, ENSG00000256514, MED30, RBM27-POU4F3, TMEM167B-DT, HSD17B14, ENSG00000279212, PRTFDC1, MROH5, QNG1, TUBA4B, SDAD1P1, AP1B1, SLC37A2, NOD2, FAM184A, AKAP10, ARMC1, CCNA1,
DGKG, ATP1B3, CCL4, AC013731.1, SLC12A8, CCNF, ENSG00000260281, PTENP1-AS, KCNMA1, AL158211.3, ARMCX3, AC137834.2, ENSG00000197536, NRG4, PITPNM1, KAT2B, ITGB8, MIR6737, PLAA, ASB14, SEPTIN4, NDRG3, GANC, ENSG00000272374, CDC42EP4,
PPIAP68, FIBCD1, ENSG00000263809, PTPMT1, KCTD13, LGI4, ATOH8, POLR2J, ZC3H12D, SPIN1, LINC02610, LRRC37A5P, TCN1, CCDC186, DGKA, ENSG00000270896, PIK3AP1, WDR26, TWSG1-DT, H3-3B, FBXW5, DMKN, DDX5, PATZ1, CTDNEP1,
SERBP1, KAZALD1, ESYT2, URGCP-MRPS24, G3BP2, NUCB2, SLC44A2, HPS3, PSMD3, SLC38A2, SZT2, PRUNE1, PVT1, RNF213, CBX4, PTCH1, LINC02093, BCAR3, AL049775.2, ENSG00000264031, ENSG00000266929, HSD17B11, BCRP2, ENSG00000213148, MRPL41,
SCNN1G, ENSG00000277867, DET1, SLC12A1, LINC01091, TNFRSF1B, MIR3188, SEMA3G, EXOSC3, PLA2G4E-AS1, C17orf100, TSC22D1, LRRC28, TOR1A, HSBP1, MROH8, NEK6, DLL3, NAALADL2, IRAG2, LONP2, LOC124902827, ENSG00000223935, SRP19, RHOBTB2-AS1,
SLC48A1, CLEC4G, PHRF1, RNVU1-15, DLX1, VPS33B, ENSG00000254275, MTHFS, SLC35B1, PEPD, DDX11L5, RPL23AP82, AL691432.2, SLC7A5, LSP1, ENSG00000267416, LINC00996, ZNF843, GSEC, CACNA2D4, IRX5, LOC100129434, USP22, AP1G2, RGL1,
CFAP43, ENSG00000273270, RHBG, RCHY1, MAP2, FAM199X, TGIF1, SCAANT1, GADD45A, CALCB, ENSG00000235013, PPFIBP2, PRCD, ABCC6, FAM3C, NEB, ENSG00000235910, MTX2, LBX2, AC004637.1, ANKMY1, PLPBP, LOC124906712, PCGF3, ALPK1,
SLMAP, GHR, WDR87, MIR4434, TRAPPC3, FNIP1, TDP2, BLNK, PPP1R14B, FGFR2, UBE2H, NUDT6, TBCEL, TSLIG3B, SEMA4B, PDCD5, TSPAN7, NFKBIA, ANKRD36C, ME2, ARHGAP40, MADD-AS1, ENSG00000257489, AC010319.3, CXXC5-AS1,
COLGALT2, ZNF594, NT5C3A, INPP4A, ARL6IP4, BRINP2, NLGN4Y, MED9, FCRLA, ENSG00000136315, AC021188.1, FAM124A, AC008035.1, ENSG00000229647, AC008735.2, GOLGA7B-DT, NXF1, ENSG00000255606, ITPRID2, MC3R, FAM219B, CLK2, LINC01960, SAP130, CD55,
DACT3, ENSG00000269243, CBX2, SIAH1, ETV6, BORCS8, CTDSP1, ENSG00000255568, MIX23, SHISA2, BSX, LINC01671, ATP5F1D, RORC, PSMB3, MIR5189, BMP6, AP001178.1, BCL2L12, RFXANK, PLEKHG3, ZMYND10, IQCM, OTOP2, CDH24,
SNHG16, MRPS28, POLK, MTND5P11, ENSG00000260479, MAX, TSEN15, SESN3, AL512625.2

Factor: BRD7 (bromodomain containing 7)
